# RHOXF2 (Rhox homeobox family member 2)

Organism: Homo sapiens
Source: ChEA3 tissue library, all tissues
Content: genes co-expressed with the factor in samples of this tissue

Co-expressed genes (300):
HMGN1P18, RHOXF2B, PRAME, CPED1, ABCB10P4, DSCR8, GAGE1, CTCFL, SSX1, ALDH1A2, SAGE1, GTSF1, XKR3, CT55, SLC25A24P2, FAM178B, MEIOB, SSX2, DSCR4, OR51B5, SOD1P3, OR51B4, SLC25A24P1, CSAG4, RHAG,
MAGEB1, ADAMTS14, NUP214, SSX2B, UBE2L3, VENTXP3, ZNF595, NMU, GYPA, VWDE, CDC45, KCNH2, BRIX1, ACSM3, RP11-347H15.5, GAGE12F, GAGE12G, HBBP1, GS1-600G8.4, CT45A10, IGHVII-44-2, UFD1, MAGEC2, SSX3, HOXB9,
GYPE, PKLR, UBAC1, PHF19, PPIL2, CRKL, GAGE2E, RP13-16H11.9, ADAMTSL4, SET, CSAG1, MAGEA6, PIM1, NAA11, SAMSN1, RANBP1, PES1P1, MAGEA3, GAGE2A, CSAG3, GABRE, CR1L, CYP2F2P, UAP1, ZNF280A,
BX004987.1, MPP1, KEL, MAPK1, KMT5A, RPL23AP45, TPTEP1, ESRRB, UROD, HBZ, MAGEC1, PASD1, RUMY3, MAGEA2, UBBP4, HK1, MAGEA9B, NUDT19, GLULP3, HIC2, TOP3B, COL6A5, NBPF4, KIF2C, GAGE12J,
CIZ1, NBPF6, HBG2, FADS1, GART, PI4KAP2, GATA1, RP11-797H7.1, ANP32B, UQCRH, HBG1, RP11-536P16.5, CEP85, ORC1, MAGEA12, PAGE1, AK2, CAPZA1, AUNIP, PSMD5, OR52D1, CTD-2134P3.2, SCML2P1, FAR2P4, YDJC,
DGCR8, RPL23AP47, YIF1B, ICAM5, MDC1, MAGEB2, MT-ND4L, SLC6A8, GAGE13, ATXN3L, CCNE2, CSTF1, MAGEA1, RP1-273G13.2, FANCD2, TAL1, PRKCB, SMYD3, RUMY4, DONSON, GTPBP2, STON2, AC104131.1, CCDC116, SPATC1L,
ZNF280B, YARS1, RP11-757H14.2, CSNK2B, RUMY1, HBE1, AMHR2, RFESD, TUFMP1, PSMC3IP, PAGE5, RBM48P1, HIRA, DNAH8, CT45A8, GYPB, ASH2L, CYCSP55, OR51B6, CICP22, RP11-180P8.5, CT45A9, STAT5A, SNX18P2, PPIH,
CHML, SNAP29, PLCD1, POTEE, ARHGAP6, BP-2189O9.2, UBE2D3P1, RPL23AP42, RP5-928E24.4, RP11-288C17.1, PA2G4, RP11-187C18.3, EPRS1, CPEB1, CCNA2, RUMY2, BLVRB, VARS1, NARF, MDH2, SPAG5, LILRP1, LYAR, EXO1, MRPL37,
FIP1L1, NPM1P42, MRPL40, SPTLC1P1, OR4G3P, LYPD4, RP11-241F15.10, CLIC2, HOXB4, RP11-114M5.3, PRAMEF18, ASNS, TBPL1, THOC2, PRSS21, PRAMEF19, RPL23AP21, NRDC, ERICH2, U2SURP, CCT8, RCC1, DPH3P1, RP11-88I21.1, FOXL2,
SLC25A3P2, TOMM6, BUB1, MTHFR, CPNE8, RP5-836E8.1, HMBS, BP-2171C21.2, GALNT5, VAPA, NOC2L, COCH, GOLGA2, RP11-24B13.2, PICALM, SLC35F2, PRAMEF6, USP48, SYCP2L, PRKAR2B, COPS4, HEMGN, RCCD1, LRIF1, DUXA,
ASNSP1, RBBP5, RP11-122L4.2, SDF2L1, PYCR1, CFAP251, NPM1P10, WDR4, ABCB10P3, EXOSC10, AARS1, MAGEA2B, HEPH, MED15, GARS1, FAM151A, GALNT12, AP000275.65, LEPR, BROX, FOXR1, OR4F17, WNK4, OSBPL9, HSPD1P3,
EYA3, PYCR2, THAP5, EIF4EP5, RP11-154D6.2, DCAF4L2, RHD, KHDC1L, CMBL, PTPRVP, HMGN2P11, FNIP1, AIG1, TTL, EZH2, DKC1, RP11-669B18.1, MTND4P10, PAGE2B, TNPO3, NF1P8, RP5-994D16.12, RNASEH1P1, FRG1GP, NET1
